positive regulation of intrinsic apoptotic signaling pathway in response to osmotic stress
Mus musculus, Gene Ontology annotations

Any process that activates or increases the frequency, rate or extent of intrinsic apoptotic signaling pathway in response to osmotic stress.

Identifier: GO:1902220
Synonyms: up regulation of intrinsic apoptotic signaling pathway in response to osmotic stress; up-regulation of intrinsic apoptotic signaling pathway in response to osmotic stress; upregulation of intrinsic apoptotic signaling pathway in response to osmotic stress
Parent terms: is a regulation of intrinsic apoptotic signaling pathway in response to osmotic stress; is a positive regulation of intrinsic apoptotic signaling pathway
Regulates: positively regulates intrinsic apoptotic signaling pathway in response to osmotic stress
Aspect: biological process
Evidence codes: IDA direct assay

Genes annotated directly (1):
- Bad (BCL2-associated agonist of cell death): involved in, IDA PMID:21716255
